# protein localization to ciliary membrane (GO:1903441)

Organism: Caenorhabditis elegans
Source: WormEnrichr library GO Biological Process GeneRIF
Set type: genes linked to the term through PubMed papers that mention both

Genes (10):
- pkd-2 (Polycystin-2)
- lov-1 (Location of vulva defective 1)
- che-10 (Rootletin)
- hgrs-1 (Hepatocyte growth factor-regulated tyrosine kinase substrate)
- klp-6 (Kinesin-like protein)
- grdn-1 (Girdin homolog)
- arl-13 (ADP-ribosylation factor-like protein 13B)
- stam-1 (Signal transducing adapter molecule 1)
- ajm-1 (Apical junction molecule;Apical junction molecule ajm-1)
- cwp-5 (Coexpressed With Polycystins)
